# SPI1 (Spi-1 proto-oncogene) (part 4 of 12)

Organism: Homo sapiens
Source: UniBind robust binding sites
Method: ChIP-seq peaks with a well-placed motif match, within 1000 bases of a transcription start site; from most of the collection's experiments

Genes with a site, most supported first, continued:
BSCL2, SLC22A25, ENSG00000256847, COX8A, ENSG00000256100, BATF2, NDUFS8, GLTC1, ENSG00000255606, RELT, COA4, C2CD3, PPME1, ENSG00000254974, B3GNT6, CLNS1A, ENSG00000288538, YAP1, YAP1-DT, ENSG00000270423, CENATAC, DDX25, PUS3, SENCR, PARP11,
RPS15P7, TAPBPL, CD27-AS1, ING4, AC125494.1, PTMS, GPR162, LRRC23, LOC100419928, CLEC4C, RIMKLB, MAGOHB, APOLD1, FKBP11, ARF3, ENSG00000272822, WNT10B, TROAP, SPATS2, BCDIN3D, CSRNP2, SMAGP, ATG101, SP1, GPR84,
STAT2, TMBIM4, ENSG00000228144, PHLDA1-AS1, AC009522.1, UBE2N, ENSG00000258357, TMPO-AS1, SVOP, ENSG00000279630, ANAPC7, PHETA1, LINC02356, PLA2G1B, SCARB1, GOLGA3, LINC00463, UBE2L5, SPART-AS1, EPSTI1, ENSG00000233456, SETDB2, ENSG00000233672, MIR548X2, AL353704.1,
OR4K3, TRDV2, TRAJ54, TRAJ53, ACIN1, SYF2P1, EGLN3, GEMIN2, MIA2, MIA2-AS1, RPS29, AP5M1, EXOC5, PSMA3-AS1, AL392024.1, ZFYVE1, ZNF410, ALDH6A1, LIN52, SNW1, SLIRP-OT1, PTPN21, AL135818.2, ENSG00000259020, BEGAIN,
ENSG00000259161, ENSG00000259717, AHNAK2, PACS2, NIPA1, INAFM2, TMEM62, SORD, AC023906.2, RAB27A, POLR2M, CIAO2A, SNX1, TIPIN, SKOR1, ENSG00000271232, LOXL1-AS1, CLK3, SCAMP5, ETFA, ST20, ST20-MTHFS, ENSG00000288604, ZFAND6, TM6SF1,
AGBL1-AS1, POLG, POLG-DT, ANPEP, MIR3175, LUC7L, MCRIP2, AC009065.7, RNPS1, ENSG00000260778, THOC6, GLYR1, EEF2K, PLK1, LCMT1, LCMT1-AS1, IL21R, ZNF629, ENSG00000261369, LONP2, ZNF423, ENSG00000288801, OGFOD1, NUDT21, BBS2,
MT1G, DOK4, RNU6-1110P, NOL3, ZFHX3, APRT, PRDM7, DPH1, METTL16, UBE2G1, PSMB6, GPS2, TP53, VAMP2, KRABD2, NTN1, AC005277.2, ALKBH5, ENSG00000230607, GOSR1, SUZ12, SLFN14, CCL4L2, LASP1, RPL19,
ORMDL3, ENSG00000291165, KRT31, HCRT, ENSG00000267340, TMEM106A, G6PC3, DCAKD, FMNL1, ENSG00000267121, CRHR1, NFE2L1-DT, ENSG00000280233, CLTC, AC091271.1, BCAS3, GNA13, ENSG00000230258, RPL38, CD300E, MRPL58, SLC16A5, TNRC6C, ENSG00000260005, LRRC45,
AC132872.2, NARF, NARF-AS2, ADCYAP1, TUBB6, PSMG2, CEP76, CABYR, AQP4-AS1, LOC124904294, POLI, ENSG00000277324, NEDD4L, MALT1, MALT1-AS1, ENSG00000214318, AC006130.3, MFSD12, AC005786.2, FUT5, XAB2, PET100, ENSG00000268400, ENSG00000167774, RPS28,
NDUFA7, ZNF558, AC008734.2, CDC37, MIR1181, PRKCSH, ODAD3, ZNF700, ENSG00000267179, ZNF136, TNPO2, DDA1, PGLS, PGLS-DT, RPS18P13, ENSG00000267662, GPATCH1, RBM42, TYROBP, ZNF567, ENSG00000225975, AC005625.1, RYR1, NCCRP1, CCNP,
ERF, ENSG00000268643, MIR150, PRR12, BCL2L12, IRF3, CTU1, SIGLEC17P, ENSG00000288742, ZNF71, ZIM2-AS1, ZNF773, ZNF530, LOC105373432, ADGRF3, ENSG00000213620, BIRC6, FEZ2, ENSG00000286796, AC010883.3, LOC124907760, EPAS1, ENSG00000234690, MSH6, CCDC85A,
PELI1, ENSG00000235968, ASPRV1, SNRPG, SH2D6, ST3GAL5, ANKRD23, TMEM131, PRCPP1, ENSG00000277527, TSN, SMPD4BP, ENSG00000234060, MIR4785, TLK1, HAT1, ENSG00000237298, CCDC141, NCKAP1, NAB1, STAT4-AS1, CD28, LOC107985984, ATG9A, ENSG00000230385,
AC017104.6, ANKMY1, DUSP28, NRSN2, FKBP1A, ENSG00000274322, MIR6869, LOC100289473, AVP, AL356414.1, BTBD3, SNRPB2, AL034428.1, DZANK1, POLR3F, CST9L, ACSS1, CHMP4B, ZNF341-AS1, ACSS2, AL035420.1, NORAD, BPI, SYS1-DBNDD2, RPL35AP,
ZNFX1, SNORD12C, ENSG00000274760, ENSG00000277830, RNF114, PELATON, ENSG00000236352, CABLES2, ENSG00000289905, BACH1-IT3, TIAM1, GART, SON, LINC01436, TFF1, ADARB1, AP000547.3, TPTEP1, XKR3, AC004471.2, ENSG00000253874, LOC100533679, ENSG00000253590, MIATNB, ENSG00000276991,
APOBEC3H, TAB1, MIEF1, PMM1, TRCR1, TTLL3, CMTM7, MIR26A1, DLEC1, AC104850.2, ZNF35, CCRL2, CCR5AS, KIF9, KLHL18, SEMA3F, ARF4, DNASE1L3, LOC124906379, AC108752.1, ARL13B, LINC01215, ENSG00000288896, RPS26P21, WDR5B,
WDR5B-DT, ACAD9-DT, CFAP92, RNA5SP140, TSC22D2, KIAA1328P1, ENSG00000277143, TRIM59, TRIM59-IFT80, NMD3, ATP11B, ENSG00000240063, ABCC5, EIF4G1, THPO, TRA2B, ETV5, GPS2P2, LINC02028, LINC01972, LINC01968, ENSG00000260261, PIGG, GRPEL1, LOC105374524,
KLHL5, NFXL1, NUP54, ENSG00000286074, BMP2K, BMP2K-DT, BMP3, WDFY3-AS2, ADH4, PPA2, TBCK, AIMP1, PAPSS1, MAD2L1, ENSG00000250938, SCLT1, LOC124900188, ELMOD2, NOAZFP, RPS3AP18, LPCAT1, AC092336.1, ENSG00000279450, TTC23L, TTC23L-AS1,
ANXA2R-AS1, LOC101928505, PTCD2, HMGCR, AC008897.2, FAM151B, FAM151B-DT, XRCC4, TMEM167A, ENSG00000285190, AC008525.2, MACIR, NUDT12, ENSG00000272523, ENSG00000224032, SNORA13, PRR16, LINC02240, MIR4633, DDX46, SIL1, MATR3, MIR3142HG, ENSG00000253978, ENSG00000253348,
STK10, LINC01484, CDHR2, RN7SL684P, B4GALT7, TRIM7, AL357054.4, CDYL-AS1, CD83, DTNBP1, FAM8A1, ENSG00000286885, KIF13A, GMNN, AL133268.2, ZKSCAN4, RN7SL471P, MSH5, MSH5-SAPCD1, SMIM29-AS1, RPL7P25, BLTP3A, TAF11, MTCH1, RRP36,
NFKBIE, PHIP, AL356776.2, TBX18, ENSG00000228506, PNISR, PDSS2, CCDC162P, CD164, AL359711.2, CDK19, AMD1, NT5DC1, LOC124901385, LOC107986524, AL355881.1, TNFAIP3, ENSG00000289851, SCAF8, SOD2, ACAT2, SOD2-OT1, PDCD2, AP5Z1, AC004895.1,
KDELR2, ENSG00000233264, THRAP3P3, TMEM106B, SNX13, ENSG00000279048, JAZF1, ENSG00000234336, LOC124901827, FKBP14, PLEKHA8, PDE1C, AC004870.4, MAGI2-AS3, ELAPOR2, ENSG00000105793, LOC107986822, ENSG00000275834, LOC105375423, TRIP6, PNPLA8, TES, AC006159.1, RBM28, RNU7-27P,
RNU7-54P, ENSG00000241102, ENSG00000271414, TRBV11-3, ENSG00000288882, ZNF775, ZNF775-AS1, LOC124902045, FGL1, ENSG00000254054, KCTD9, CDCA2, UNC5D, FGFR1, ENSG00000255397, GDAP1, AC009686.1, RPS5P5, FABP5, ENSG00000254027, ENSG00000268080, AC084346.1, ENSG00000254185, SLC33A2, CD274,
RIC1, INCR1, ERMP1, IFNE, PLAA, APTX, DNAJA1, RPP25L, CCL21, CARNMT1, ENSG00000278382, ENSG00000238251, TMOD1, XPA, ERP44, INVS, FSD1L, INIP, ZFP37, AMBP, ENSG00000289285, NTNG2, MRPS2, PIERCE1, PNPLA4,
MID1, MIR23C, H2AP, CDK16, NONO, PBDC1, P2RY10, HDX, LAMP2, IDS, BCAP31, UBIAD1, RNU1-1, AL137802.2, SDHB, ARHGEF10L, ENSG00000226664, MACO1, TENT5B, NPM1P39, MEAF6, ENSG00000233514, ATPAF1, TTC39A, EPS15-AS1,
NRDC, TMEM59, LOC124900434, RABGGTB, SNORD45C, PKN2, LRRC8B, AL596214.1, LRRC8C, LRRC8C-DT, ENSG00000271949, FRRS1, SLC35A3, AC118553.1, ENSG00000283761, LRRC39, VAV3, VAV3-AS1, AL158847.1, KCNA2, LOC101928718, DDX20, MIR4256, WNT2B, TTF2,
CD101-AS1, MIR942, ZNF697, RNVU1-15, RNVU1-6, ENSG00000233396, AC239799.2, NBPF12, AC239804.1, LINC00869, FALEC, ENSG00000203804, ENSA, VPS72, EFNA4, EFNA4-EFNA3, OR6P1, CD244, CFAP126, ENSG00000288670, AL512785.1, VAMP4, AL022310.1, ENSG00000236021, RNU7-13P,
CFH, ENSG00000289697, LGR6, ENSG00000228288, AC098934.4, ZBED6, RNA5SP75, TMCC2, CD34, LINC02869, TAF1A, TAF1A-AS1, OR2B11, RBM17, PRPF18, ENSG00000237470, AL358780.1, DNAJC1, SVIL, DNM1P17, EPC1, AL603824.1, AC068898.2, ENSG00000226200, ENSG00000227121,
CTNNA3, SLC25A16, DDX50, ENSG00000231471, LRMDA, SFTPD, WAPL, WAPL-DT, NUTM2A-AS1, HTR7, ARMH3, ENSG00000166272, BORCS7, ENSG00000270316, AL358790.1, STN1, MIR609, VWA2, BCCIP, UROS, STK32C, CYP2E1, GATD1, GATD1-DT, ENSG00000290075,
SLC67A1-AS, RNU7-50P, DENND5A, FAR1, SAA1, AC090559.2, TMEM109, EEF1G, ENSG00000289562, RNU7-23P, CLCF1, ENSG00000256514, TESMIN, FOLR3P1, AP002815.1, ME3, RPS6P17, LOC100421658, PDGFD, CUL5, AP003307.1, ACAT1, AP002433.1, ENSG00000255286, RN7SL688P,
APLP2, ACAD8, THYN1, AKAP3, NDUFA9, ENSG00000255639, TNFRSF1A, CLEC7A, ENSG00000290048, LOC124903100, ERP27, LDHB, ENSG00000285854, AC087239.1, ENSG00000289928, BHLHE41, MED21, BMAL2, MRPS35, ENSG00000256377, ENSG00000255760, AQP5, KRT2, KRT18, CD63-AS1,
DNAJC14, TMEM198B, BAZ2A, LINC02404, EEA1, PLXNC1-AS1, TMCC3, CHPT1, LINC00485, USP30, GIT2, ENSG00000286220, ENSG00000290863, VPS29, RAD9B, ENSG00000278993, RBM19, VSIG10, CLIP1, ENSG00000286092, FBRSL1, PGAM5, MIPEPP3, LOC101928764, LINC00327,
KATNAL1, MRPS31, WBP4, CCDC122, LACC1, MED4, LINC00462, DLEU2, ENSG00000250299, ENSG00000273784, ACOD1, MYCBP2, LOC127898562, ENSG00000232885, RAP2A, AL442067.1, ENSG00000285448, RNASE13, OXA1L, OXA1L-DT, C14orf119, PPP1R3E, CMTM5, THTPA, SCFD1,
ENSG00000239323, ENSG00000258474, PPP2R3C, RPL9P3, PNN, PNN-AS1, LRR1, SAV1, ENSG00000289866, AL133453.1, ENSG00000279392, ENSG00000258645, SNORD56B, AC005479.2, ANGEL1, LINC02288, PPP4R3A, RNU6-366P, ITPK1, TEDC1, IGHV3-21, ENSG00000260490, HYPK, SERINC4, FRMD5,
RNU1-78P, MAPK6, TEX9, LINC03065, AC069368.2, UACA, MYO9A, SENP8, ENSG00000259259, SIN3A, MESP2, HDDC3, ARRDC4, AC090164.2, ENSG00000215154, LOC652276, ZNF205, TRIDDENT, ALG1, GSPT1, COQ7, COQ7-DT, ERI2, LDAF1, KDM8,
KATNIP, GTF3C1, TUFM, BRD7, AC007493.2, CYLD, RBL2, CPNE2, ENSG00000260148, CCL17, ENSG00000246898, CKLF, MATCAP1, UTP4, LINC01229, CBFA2T3, MC1R, CAMTA2, AC004771.3, DERL2, MIS12, NEURL4, TMEM102, ZBTB4, RNF222,
GAS7, HS3ST3B1, PMP22, ALDH3A2, TMEM11, MYO18A, TEFM, SLFN5, AC022916.1, ENSG00000289211, CCL4, CISD3, IGFBP4, KRT223P, ATP6V0A1, NAGLU, ENSG00000266929, NBR1, ENSG00000267002, ATXN7L3-AS1, LOC124904153, CCDC43, ENSG00000279879, HEXIM2, ENSG00000224505,
ITGB3, ENSG00000259753, LOC124904151, ATP5MC1, XYLT2, LINC02875, INTS2, AMZ2P1, RNU7-155P, NHERF1, ENSG00000266036, MIR3615, MIR3678, SNHG20, SCARNA16, MIR6516, ENSG00000289182, SIRT7, ASPSCR1, FOXK2, AC124283.1, ZBTB14, ENSG00000267656, ROCK1, ENSG00000280365,
KATNAL2, HDHD2, MIR4744, ENSG00000267325, TXNL1, AC090409.2, TXNL4A, CDC34, ABCA7, AC005258.2, GNA15-DT, NFIC, MATK, UHRF1, RFX2-AS1, MLLT1, CLPP, AC011491.3, KHSRP, ENSG00000269763, ZNF559, ZNF559-ZNF177, ZNF562, ZNF441, FARSA,
DDX39A, LOC100422106, AP1M1, AC020911.3, UPF1, LOC105372316, ZNF626, ENSG00000269110, ENSG00000267623, ZNF507, APLP1, ZNF461, ZNF790, PSMD8, ZNF575, ZNF296, GEMIN7, ENSG00000279161, INAFM1, ENSG00000269321, GYS1, PTH2, GFY, PRMT1, VRK3,
CLEC11A, ENSG00000268711, ZNF83, ENSG00000291131, NAT14, UBE2M, MZF1, E2F6, GCKR, RPS29P10, CCT4, LOC105369167, ENSG00000229560, MRPS5, AFF3, PDCL3, TSLIG2, ENSG00000272994, MIR4435-2HG, IL1B, CLASP1, NIFK-AS1, MZT2A, MMADHC, MMADHC-DT,
B3GALT1, AC073050.1, PPIG, MYO3B, OLA1, AKAP19, INPP1, RNU6-959P, MOB4, SPATS2L, FAM117B, CARF, WDR12, NRP2, KANSL1L, AC006994.2, FARSB, SCYGR6, RAB17, RAB17-DT, PER2, ENSG00000283635, CAPN10, CAPN10-DT, HDLBP,
ZCCHC3, SOX12, C20orf202, SNAP25, SNAP25-AS1, MKKS, AL050403.2, CFAP61, CRNKL1, RN7SL690P, ENSG00000274173, PYGB, ABHD12, GINS1, E2F1, FER1L4, SNHG17, EYA2, ENSG00000273812, ENSG00000289634, LINC00659, MRGBP, OGFR-AS1, ASMER1, ENSG00000229289,
ADAMTS5, URB1, ENSG00000256073, PIGP, TTC3, ENSG00000205622, ENSG00000276664, CBY1, FAM227A, ENSG00000280216, SACK1F, SLC25A17, CYB5R3, LOC730668, HDAC10, ENSG00000144455, IRAK2, SEC13, LOC105376975, SATB1, SLC4A7, CMTM8, AC097639.1, AC092053.2, CSRNP1,
TCAIM, AC104187.1, ZNF852, ENSG00000214825, AC099782.2, NBEAL2, SNORD13P3, SMARCC1, RPS27P30, APEH, IFRD2, LOC105377155, NFKBIZ, BBX, PHLDB2, ATG3, MIR198, NDUFB4, SEC61A1, TMCC1, NUDT16-DT, SLC35G2, ATP1B3, RNA5SP146, GFM1,
PLD1, NAP1L5P1, SOX2-OT, B3GNT5, RFC4, FBXO45, WDR53, AC092933.2, ENSG00000232065, SDHAP4, NEUID, MED28, MED28-DT, UBE2K, DCUN1D4, SCFD2, CRACD, CENPC, UBA6, UBA6-DT, ENSG00000249307, LOC391674, AC114781.2, NKX6-1, ENSG00000284968,
AC109925.2, RAP1GDS1, ENSG00000289532, TRMT10A, DNAJB14, PPP3CA-DT, ENSG00000288785, RAB33B, RAB33B-AS1, PRSS48, DCTD, AC025754.1, SPEF2, SLC1A3, ENSG00000248668, NDUFS4, ENSG00000251435, TNPO1, LHFPL2, ENSG00000249746, FER, AC005355.1, ENSG00000289267, AC008667.3, AC008667.4,
MFAP3, FAM114A2, LSM11, AC025437.2, HMMR, NUDCD2, RPL26L1, RPL26L1-AS1, CREBRF, HK3, ENSG00000246334, DBN1, ENSG00000279821, HNRNPAB, ENSG00000289390, MAML1, F13A1, TFAP2A-AS2, SYCP2L, BTN3A2, HMGN4, MIR3143, H2AC12, PPP1R18, MDC1-AS1,
NEU1, HLA-DRB5, RING1, ENSG00000288751, DAXX, MAPK14, PIM1, TOMM6, PPP2R5D, PPP2R5D-DT, VEGFA, AL136131.3, ANKRD66, ELOVL5, ENSG00000218617, FAM135A, FAM135A-AS1, ENSG00000216352, ENSG00000218313, GABRR1, POPDC1, POPDC1-AS1, NCOA7, ENSG00000217404, VIM2P,
THEMIS, SGK1, LINC03002, LOC124900226, AL135902.2, AL023806.1, AL445123.1, KATNA1, AL080276.2, SNX9, RPL22P16, AC092171.4, ANKMY2, GSDME, CDK13, ENSG00000259826, PSPH, CCT6A, TYW1, ABCB4, TRRAP, VGF, LRRC17, LHFPL3-AS1, NAMPT-AS1,
DUS4L, COG5, DUS4L-BCAP29, LOC105375501, ENSG00000290319, SSMEM1, LOC729998, FAM180A, CREB3L2, ENSG00000289473, ADAM28, AC021678.2, ENSG00000254131, ATP6V1H, MTFR1, LOC101926956, RBM12B, RBM12B-DT, RBM12B-AS1, NDUFAF6, AC068189.1, AC016877.3, KLF10, LOC124902081, ENSG00000253819,
DERL1, MIR5194, ST3GAL1, ENSG00000261220, DENND3-AS1, ZFTRAF1, DMAC1, NFIB-AS1, CHMP5, BAG1, PIGO, PIGO-AS1, OR13C6P, GCNT1, QNG1, IARS1, ZNF169, LINC02603, ERCC6L2-AS1, ENSG00000277828, AL359710.1, PTPN3, MIR199B, MIR3154, LRRC8A,
GFI1B, PHPT1, ARSD, BCLAF3, MAGEB2, ZNF674-AS1, ENSG00000270499, RBM3, AC115618.1, ENSG00000270497, COX6CP12, ITM2A, RNU6-974P, TMEM255A, SLC25A14, MMGT1, ENSG00000252719, LINC00632, TAFAZZIN, MIR200B, LRRC47, MTOR, MTHFR, AADACL4, ENSG00000227959,
ASAP3, MIR4425, FAM76A, EYA3, RNU6-176P, AL009181.1, S100PBP, RPL18AP4, SFPQ, NCDN, KIAA0319L, UTP11, CTPS1, RNU5D-1, PRDX1, TAL1, BTF3L4, CC2D1B, AL513218.2, MAGOH, MAGOH-DT, TCEANC2, MIR4781, DYNLT5, ENSG00000238139,
ANKRD13C, ANKRD13C-DT, AL138799.2, PRKACB, FNBP1L, RNPC3, RNPC3-DT, PTGFRN, ENSG00000235988, TIPE2, SNX27, TDRKH, TDRKH-AS1, HRNR, TDRD10, SHE, FCRL1, AIM2, COPA, NCSTN, MPZL1, CCDC181, LINC01681, METTL13, ENSG00000232750,
TOR3A, GLUL, RGSL1, RNASEL, ENSG00000286378, RNF2, ARL8A, PPP1R12B, ENSG00000288934, PPP1R15B, EIF2D, LAMB3, KCNH1, ENSG00000234233, NENF, LOC105372906, ACBD3, ENSG00000227962, AL359764.2, ENSG00000227671, AL139280.2, ASB13, ARL5B, PLXDC2, LOC124902388,
MIR4675, ENSG00000232624, AL355376.1, ZNF438, ENSG00000233825, AL392046.1, ENSG00000233665, ENSG00000226389, SLC29A3, P4HA1, NUDT13, USP54, AC073389.1, POLR3DP1, ENSG00000227515, LINC00863, HHEX, TLX1, TLX1NB, ARL3, SFXN2, ATP5MK, CFAP58, CFAP58-DT, RPL21P91,
TCF7L2, ENSG00000233547, RPS15AP30, RAB11FIP2, CASC2, SFXN4, RN7SL749P, WDR11, WDR11-DT, AL157888.1, PPP2R2D, MTG1, SNORA54, TRIM21, ENSG00000291144, OR52N2, ENSG00000289518, AC116534.1, SVIP, AC006299.1, CIR1P3, AP000781.1, MED19, TMX2, TMX2-CTNND1,
OR10Y1P, TMEM109-DT, SNX15, MALAT1, TALAM1, ZDHHC24, ACTN3, NEU3, OR2AT1P, ENSG00000288853, CEP295, CWC15, KDM4D, AASDHPPT, ZW10, ENSG00000256972, AP000465.1, LINC02703, HINFP, TLCD5, OR8G3, LOC101929538, USP5, CD69, WBP11,
C12orf60, ENSG00000255921, LINC02909, KRAS, ENSG00000290042, AC009511.2, GXYLT1, ENSG00000289046, ENSG00000257906, AC004241.2, LINC02395, IGFBP6, RARG, ATF7, ATF7-NPFF, CISTR, RN7SL744P, RBMS2, R3HDM2, R3HDM2-DT, RASSF3-AS1, ENSG00000289173, MDM2, ENSG00000258077, AC010201.3,
AC138123.1, ENSG00000257169, GOLGA2P5, PWP1, GLTP, MIR6760, TPCN1, PLBD2, AC009731.1, WSB2, ENSG00000279071, STX2, RNA5SP379, ZNF268, RPLP1P13, MIPEP, PCOTH, SPATA13, RN7SL741P, AL354674.1, ENSG00000236094, GAPDHP34, NDE1P2, PROSER1, NHLRC3,
ENSG00000287599, RCBTB1, KPNA3, AL136301.1, NEK5, LMO7-AS1, NDFIP2, NDFIP2-AS1, GPR180, TEX30, AL442128.2, ADPRHL1, ENSG00000259060, ENSG00000259130, AL161668.2, TRAV17, TRAV32, ZFHX2, JPH4, RIPK3, FANCM, LOC100419913, ENSG00000259157, AL163953.1, TMEM260,
ARMH4, MTHFD1, ENSG00000234911, HSPA2-AS1, FNTB, AL359232.1, RAD51B, AC006146.1, POMT2, GSTZ1, GOLGA5, LINC02299, VRK1, CCNK, ENSG00000259374, TEX22, IGHV3-42, IGHVII-44-2, AC127502.2, ENSG00000175779, PLCB2, ENSG00000259521, SPTBN5, LOC105370792, CCNDBP1,
AC068724.1, LOC124903478, ENSG00000259433, ENSG00000259393, ENSG00000259750, ENSG00000259498, AC100830.3, HACD3, AC100835.1, ANP32BP1, SNUPN, ACSBG1, EFL1, RGMA, FAM234A, TRAF7, SNHG19, LITAF, CEP20, KNOP1, IQCK, POLR3E, COG7, LOC124903667, ZNF689,
ENSG00000289491, FBXL19, FBXL19-AS1, SETD1A, AC135048.3, ENSG00000245768, ENSG00000279693, WDR59, ENSG00000291051, CLEC3A, KCNG4, FOXF1, ZC3H18, ENSG00000289151, SNAI3, AC135782.3, INPP5K, AC090617.2, AC090617.1, SPNS3, BTF3P14, ENSG00000224647, ENSG00000181222, FXR2, AC002091.1,
ZNF18, ENSG00000289910, ENSG00000277108, SNORD49A, GID4, ATPAF2, EIF1P5, LINC03146, POLDIP2, VMA12, ENSG00000258924, ENSG00000264148, ENSG00000266865, LOC107984974, SLFN12, THRA, CASC3, RARA-AS1, LOC105371773, STAT5B, ETV4, AC007993.2, GPATCH8, AC027801.4, MYCBPAP,
AC021491.1, ENSG00000265313, AC080038.2, ENSG00000279369, ICAM2, ERN1, ENSG00000289957, PECAM1, CDC42EP4, TRIM80P, AANAT, UBE2O, SRSF2, LOC112268198, ENGASE, CEP131, FAAP100, LOC112577592, AP005131.4, AC090912.1, CABLES1, CDH2-AS1, RNF138, SETBP1, ST8SIA5-DT,
DYM, C18orf32, AC100778.3, MIR1539, ME2, WDR7, LOC105372143, AC100843.1, LINC01538, AC096708.3, PTGR3, AC090360.1, PTBP1, PTPRS, CD320, PRAM1, RAB3D, CCDC159, TMEM205, ZNF763, ENSG00000286098, ZNF442, DAND5, CACNA1A, AC004257.1,
TMEM38A, SMIM7, ENSG00000268790, ENSG00000269095, IFI30, KLHL26, ZNF431, AC005307.1, USF2, ALKBH6, ENSG00000248101, LOC101927572, TSLIG3C, ZFP36, AC243960.1, ENSG00000290609, ZNF223, BICRA, BICRA-AS2, SYNGR4, TMEM143, HSD17B14, MED25, BRSK1, ZNF134,
RPS5, MIR4754, LINC02560, RSAD2, CMPK2, ITGB1BP1, CPSF3, SMC6, GEN1, FKBP1B, FAM228B, TP53I3, NCOA1, TMEM214, ENSG00000277035, FOSL2, SNORD53, SNORD53B, YPEL5, PRKD3, AC009229.3, SANBR, LINC00309, ENSG00000288932, MIR4434,
TTC31, CCDC142, KCMF1, TSGA10, ENSG00000227623, SH3RF3, ENSG00000259863, LINC01191, RNU4ATAC, ENSG00000265451, GYPC, FAM168B, UBXN4, ARHGAP15, ARL5A, BAZ2B, XIRP2, ENSG00000288958, DLX1, TTN, NABP1, KCTD18, ENSG00000244301, CLK1, BMPR2,
ENSG00000289490, ZDBF2, AC007557.3, USP37, CNOT9, LINC01907, GIGYF2, ASB1, AC016999.1, SEPTIN2, SIRPA, AL117335.1, IDH3B, ENSG00000228293, ENSG00000232200, AL078587.1, AL078587.2, AL121904.1, MCTS2, RNA5SP481, DNMT3B, EIF2S2, PIGU, ENSG00000204183, RN7SL615P,
ZNF334, RTF2, RAE1, HELZ2, AJ009632.2, CCT8, CFAP298, CFAP298-TCP10L, IFNAR2-IL10RB, KCNE2, ENSG00000223741, VPS26C, AP001412.1, WDR4, ENSG00000237835, IGLV3-22, IGLV2-8, MIR650, LOC105372969, IGLL3P, MB, RBFOX2, ENSG00000231467, SLC16A8, LOC124905119,
L3MBTL2, Z93241.1, RNU12, LINC01589, TRMU, AL008720.1, RPUSD3, NUP210, HACL1, BTD, ENSG00000230067, PLCD1, EXOG, ZKSCAN7, CDC25A, CCDC51, TMA7, SHISA5, GNAT1, CISH, DUSP7, THOC7, SUCLG2, RIOX2, CEP97,
LINC00636, AC117509.1, SLC35A5, ARHGAP31-AS1, COX17, SLC49A4, CCDC14, MGLL, NUDT16L2P, KRT18P35, ENSG00000244541, ENSG00000230457, ENSG00000240875, MECOM, PHC3, ENSG00000240429, GNB4, USP13, MAP3K13, TPRG1, ENSG00000234076, MIR944, ENSG00000288979, LSG1, LRCH3,
SLC49A3, NOP14, GRK4, BST1, AC108063.1, SMIM20, ENSG00000288940, ARAP2, AC027607.1, TLR1, TEC, GSX2, AC009570.1, GPAT3, MMRN1, GRID2, HPGDS, ENSG00000251288, ANK2, ENSG00000230671, ENSG00000288998, ARHGAP10, TMEM192, KLHL2, ENSG00000198948,
HELT, LOC124900931, ENSG00000188002, SDHAP3, CMBL, ROPN1L, ENSG00000250600, RETREG1, MYO10, LINC02217, ADAMTS12, AMACR, ENSG00000289791, DAB2, ENSG00000289699, FBXO4, MOCS2, MOCS2-DT, MAST4, LINC02997, ENSG00000248884, LOC101060067, ANKRD31, RPL7AP32, ENSG00000248528,
DTWD2, AC008669.1, HSPA4, AC113410.4, VDAC1, AC008608.2, EGR1, SMIM33, CD14, TMCO6, PCYOX1L, ENSG00000253618, MAT2B, PRR7, RNF130, ZFP62, MIR4638, RPP40, ENSG00000285639, TDP2, ACOT13, AL031775.1, H3C1, H4C3, ZSCAN12,
ENSG00000233366, GNL1, MICA, PPT2, PPT2-EGFL8, LOC100507547, ENSG00000285085, KIFC1, RPS10, RPS10-NUDT3, TCP11, FANCE, KCTD20, PXT1, AL122034.1, CCDC167, AL035587.3, XPO5, POLH, TMEM151B, LOC100132834, ENSG00000239626, OSTM1, SLC22A16, ENSG00000237499,
ARFGEF3, ADGRG6, RAET1K, AL391863.1, RPL21P69, RBAK-RBAKDN, ENSG00000290835, ENSG00000271253, MEOX2, ENSG00000223867, LINC02889, RP9, SEPTIN7, SNHG15, ENSG00000237026, TMEM248, BAZ1B, BCL7B, SAMD9L, PPP1R9A-AS1, SEM1, ZSCAN25, GJC3, AC004522.3, ENSG00000289760,
ENSG00000278586, AC005050.3, ENSG00000276100, MIR6509, WDR91, CLEC2L, TRBV7-2, ENSG00000239293, PIP, CUL1, RNY3, GALNT11, ENSG00000254367, LOC124900256, AC100861.2, ESCO2, AC087362.2, ADAM9, TM2D2, LOC100420944, ENSG00000289603, CHRNA6, AC103952.1, ZFHX4, ZC2HC1A,
ENSG00000286675, LOC124906712, PIP4P2, MTERF3, MTDH, ENSG00000253355, AP002907.1, TRPS1, MRPL13, AC135166.1, PCAT2, ENSG00000289050, LOC101927822, THEM6, LNCOC1, PUF60, CDC37L1, CDC37L1-DT, MIR101-2, AL158147.1, SNORD121A, FANCG, RUSC2, FXN, LINC01474,
SECISBP2, SNORA84, MIR3651, ENSG00000204352, ENSG00000290685, ENSG00000225194, LOC102724684, ZNF462, TMEM245, LPAR1, SNX30, SNX30-DT, RBM18, MRRF, HSPA5-DT, MED27, GTF3C5, LOC105376306, LOC105376314, CARD9, ENSG00000289701, ENSG00000213212, ENSG00000288873, SSNA1, POLA1,
PRRG1, ENSG00000250349, GRIPAP1, SNORA11G, PJA1, PSMD10, ATG4A, AIFM1, AL139234.1, FIRRE, ENSG00000223377, ENSG00000228833, HMGB3, ZNF185, SLC10A3, MPP1, ENSG00000114374, MEGF6, ICMT-DT, PARK7, ENSG00000280113, RBP7, ENSG00000276470, AL031293.1, EPHA2,
NECAP2, TMCO4, MUL1, GRHL3, HMGN2, CD164L2, AL020997.5, AL137857.1, SERINC2, SNORA63, ENSG00000213987, ERI3, KIF2C, MUTYH, GADD45A, SRSF11, SLC44A5, ENSG00000271576, SH3GLB1, LINC01140, PKN2-AS1, BARHL2, GFI1, RN7SKP123, ENSG00000224093,
ENSG00000224685, GNAT2, CHI3L2, ENSG00000233730, VANGL1, AL157904.1, SPAG17, LOC105378930, RPL6P31, CA14, AC242988.1, MRPS21, GABPB2, TUFT1, AL365436.2, C2CD4D, AL450992.2, LCE3A, S100A4, ENSG00000203761, RIT1, OR6K6, PEX19, SLAMF1, PPOX,
ENSG00000290115, FCRLB, RGS5-AS1, RCSD1, AL031733.2, SCYL3, ENSG00000288139, CRYZL2P, CDC73, ENSG00000290127, PHLDA3, ATP2B4, PIK3C2B, ENSG00000240219, C4BPB, FLVCR1, FLVCR1-DT, CENPF, MARK1, EPHX1, ENSG00000270598, PARP1, RPS27P5, TRIM11, AL139288.1,
RNA5S17, RN7SKP276, TTC13, ARV1, ENSG00000229228, GTPBP4, AL359878.1, PFKP, FBH1, ANKRD16, IL2RA, ENSG00000285743, ENSG00000289395, TRDMT1, ENSG00000285737, EPC1-AS1, ZNF37BP, ENSG00000278531, ERCC6, BICC1, HERC4, HNRNPH3, AL596223.2, PPP3CB, NDST2,
VCL, ENSG00000227271, HECTD2, AL157396.1, DNMBP, BTRC, PDCD11, KCNK18, NACAP2, PWWP2B, RNH1, RPLP2, AC051649.1, CD81, ZNF143, RPL21P97, SERGEF, ENSG00000256361, MRGPRX11P, LINC02755, LINC02546, AMBRA1, CELF1, ENSG00000280010, DTX4,
OR5AN1, INTS5, SPINDOC, SAC3D1, ENSG00000289231, LTBP3, SNX32, SART1, ENSG00000250508, TENM4-AS1, ENSG00000288789, ENSG00000289465, BACE1, ENSG00000285827, BCL9L, ZNF202, ENSG00000290080, WNK1, FBXL14, ENSG00000289105, LAG3, NECAP1, KLRG1, CDKN1B, HTR7P1,
AC023790.2, HMGN1P23, PDE6H, PTPRO, AEBP2, ST8SIA1, ETFBKMT, LINC02406, ENSG00000257488, AC121338.1, RHEBL1, GPD1, SLC11A2, POU6F1, CALCOCO1, RNU6-950P, NEUROD4, HSD17B6, PRIM1, GLI1, AGAP2, GIHCG, LINC02882, E2F7, ACSS3,
ENSG00000258290, SOCS2, AC079174.1, AC007834.1, NAA25, SDSL, CABP1, P2RX7, ENSG00000256742, ZNF664, ENSG00000274874, ENSG00000256827, ENSG00000280097, ENSG00000279283, AC131212.1, IFT88, LOC105370103, ENSG00000273167, LNX2, LINC00365, ENSG00000236711, SUPT20H, LHFPL6, COG6, CYSLTR2,
SERPINE3, TARDBPP2, ENSG00000279657, KLF5, LINC01038, DOCK9, GGACT, MIR8073, RPL21P107, TEP1, ANG, RNASE4, ENSG00000136315, TRAV22, TRDV3, TRAJ32, TRAJ31, TRAJ26, GPR33, ENSG00000151327, BRMS1L, AL162311.3, PAX9, SOS2, NAA30,
DHRS7, GARIN2, PALS1, ENSG00000258623, AC004817.3, DCAF4, PROX2, RPS6KA5, AL356017.1, ATG2B, GSKIP, IGHV3-38, IGHV4-59, EMC7, PGBD4, LPCAT4, CHST14, SPINT1, SPINT1-AS1, MGA, ENSG00000289277, GOLM2, CEP152, ENSG00000259700, TRPM7,
LOC128092252, DMXL2, NEDD4, ENSG00000240934, SLTM, BNIP2, ENSG00000259238, LOC107984784, TRIP4, NEO1, MIR9-3HG, AC133637.2, AP3S2, AC103739.1, BLM, CRTC3-AS1, PRC1, FAM174B, AL023881.1, WDR24, Z92544.2, UNKL-AS1, EME2, SRRM2, SRRM2-AS1,
LOC105371062, DNAAF8, ANKS3, ABAT, MIR548H2, ENSG00000262420, TMC5-AS1, ENSG00000263326, SULT1A1, AC133550.3, ENSG00000261680, RUSF1, RUSF1-DT, LOC388282, RNU1-123P, ACD, PARD6A, EXOSC6, ST3GAL2, CHST4, RNA5SP431, CENPN, ZDHHC7, COX4I1, EMC8,
ENSG00000260420, CHMP1A, SPATA33, DEF8, CHRNE, ENO3, KIF1C, INCA1, LOC105371509, DVL2, ENSG00000288929, ENSG00000288748, NAA38, CYB5D1, ENSG00000275011, LINC00324, FLCN, ENSG00000264187, COPS3, MED9, ENSG00000274836, LOC101927018, ENSG00000278860, ENSG00000267315, AC091178.2,
PLXDC1, ENSG00000265460, CDK12, HAP1, JUP, ACLY, CNP, BECN1, PSME3, MIR6781, ENSG00000267604, ENSG00000261514, ENSG00000271222, NMT1, AC018521.2, HOXB3, HOXB4, LRRC59, ABCC3, NOG, C17orf67, MED13, TACO1, ENSG00000125695, PSMD12,
NAT9, SLC38A12, CDR2L, TMC8, CENPX, AC132938.6, RPL21P127, ANKRD12, VAPA, AC006238.1, ENSG00000266955, RMP24, MOCOS, COSMOC, ENSG00000279629, ENSG00000267764, AC100778.2, AC105105.1, RN7SL705P, LOC107985177, RBFA, ENSG00000267736, RN7SL477P, UQCR11, ENSG00000267059,
TCF3, GADD45B, MRPL54, ENSG00000267148, YJU2, ENSG00000280247, SH3GL1, CHAF1A, CATSPERD, LONP1, DUS3L, ADGRE1, AC008763.1, MCEMP1, ENSG00000290821, ENSG00000283108, SHFL, DNMT1, FBXW9, RFX1, OR7A17, NR2F6, B3GNT3, ZNF492, ZNF566,
ZNF566-AS1, NFKBIB, PAF1, MED29, ERICH4, ARHGEF1, ZNF155, ENSG00000288773, CLPTM1, IZUMO1, SNRNP70, ALDH16A1, RPL13A, ENSG00000269403, ZNF321P, ENSG00000224579, LILRB5, HSPBP1, ZNF419, ENSG00000268107, ZNF837, SLC66A3, ENSG00000289364, AC130814.1, LOC100507562,
SF3B6, ENSG00000290100, RNU6-951P, SLC8A1, RN7SKP119, CFAP36, PUS10, PEX13, CNRIP1, NAGK, AC007881.3, ZNF638, MOB1A, TMEM150A, C2orf68, ENSG00000232504, MRPL35, INPP4A, UNC50, COA5, MGAT4A, AC079447.1, C2orf15, AC018690.1, RPL31,
AC016738.1, MERTK, ENSG00000278962, WDR33, QTMAN, NMI, ENSG00000213160, GORASP2, PDK1, ENSG00000225205, LOC100289479, RNU6-763P, AC009948.3, AC013733.1, DUSP19, TYW5, MAIP1, CASP10, FZD7, AC069148.1, METTL21A, AC009974.1, LOC124906119, ENSG00000290086, MIR4777,
UBE2F-SCLY, ESPNL, ENSG00000220256, COPS9, AL034548.2, RPS18P1, AIMP1P1, CST7, BCL2L1-AS1, AL133343.1, SUN5, RALY, ASIP, TRPC4AP, UQCC1, ROMO1, NFS1, TP53RK, ENSG00000271784, LOC101927377, ENSG00000289329, SULF2, ENSG00000235415, CASS4, ENSG00000130703,
ADRM1, RPL7P3, FNDC11, RTEL1-TNFRSF6B, RTEL1, PRPF6, ENSG00000223488, AP000240.1, RSPH1, RSPH1-DT, LINC01694, DIP2A, ENSG00000289421, IGLV5-45, ENSG00000253889, ADORA2A, THOC5, MPST, TST, DNAL4, ENSG00000261202, RBX1, C22orf46P, CENPM, GRAMD4,
CERK, ENSG00000289947, ENSG00000253049, SETMAR, RPL13AP27, LINC00690, C11orf98P3, LINC01811, FLT1P1, QRICH1, ENSG00000290315, CIMIP7, NICN1, ENSG00000283189, TRAIP, HYAL3, NAA80, ABHD14B, POC1A, FAM3D, MIR1284, GBE1, LINC00506, DUBR, ENSG00000240766,
POPDC2, HSPBAP1, MIR5002, AC133681.1, AC084035.1, TPRA1, CNBP, LOC105374101, PISRT1, TFDP2, ENSG00000290079, SRP14P5, CYCSP56, MYNN, LRRC34, LRRIQ4, RPL29P34, RNU6-1105P, AC108681.1, TP63, IL1RAP, ENSG00000223986, LOC124909475, AC055764.2, RNF212,
AC092535.4, RGS12, S100P, MIR3138, WDR1, PROM1, RNU6-1195P, AC097451.1, GNPDA2, AC107398.3, SLAIN2, SLC10A4, SEPTIN11, ENSG00000289586, ENSG00000274154, LOC124900731, HERC3, FAM13A, ENSG00000241103, H2AZ1, CASP6, AFG2A, ENSG00000250322, RXFP1, HMGB2,
LOC124900589, CASP3, PRIMPOL, MRPL36, RN7SKP73, TRIO, AC022113.1, LINC02241, TRPC6P9, C1QTNF3, ANXA2R, CCNO, CCNO-DT, PLK2, PDE4D-AS1, AC034234.1, RNU6-606P, ARSK, SKIC3, GLRX, LNPEP, LOC100289037, YTHDC2, LOC102467226, ISOC1,
RAD50, C5orf24, SPATA24, PCDHGA12, RN7SL68P, YIPF5, SPINK7, SLC26A2, ZNF300, RNU6-168P, LINC01485, AC011333.1, NSD1, ZNF354C, ADAMTS2, LTC4S, MGAT4B, CNOT6, OR2V1, AC008443.4, ENSG00000218027, LINC01600, LINC02521, PXDC1, LY86,
SSR1, TMEM14B, TMEM14B-DT, ENSG00000272162, CARMIL1, ZNF391, AL021918.3, DDX39B, DDX39B-AS1, WHR1, DXO, TAP2, ENSG00000250264, LINC03219, ENSG00000289559, ZBTB9, ENSG00000274259, TTBK1, ENSG00000218143, AL593844.1, OGFRL1, ENSG00000290002, ME1, RN7SKP209, ENSG00000213204
